ZBTB33 (zinc finger and BTB domain containing 33) (part 3 of 4)
Homo sapiens, TFLink, small- and large-scale evidence

Targets, continued:
MST1R, MSTO1, MSX1, MSX2, MT-ATP6, MT-ATP8, MT-CO1, MT-CO2, MT-CO3, MT-CYB, MT-ND1, MT-ND2, MT-ND3, MT-ND4, MT-ND4L, MT-ND5, MT-ND6, MT1E, MT1H, MT1X, MT2A, MTA1, MTA2, MTA3, MTAP,
MTARC1, MTARC2, MTBP, MTCH1, MTCH2, MTCL1, MTCL2, MTCL3, MTCP1, MTDH, MTERF1, MTERF3, MTERF4, MTF1, MTF2, MTFMT, MTFP1, MTFR1L, MTFR2, MTG1, MTG2, MTHFD1, MTHFD1L, MTHFD2, MTHFD2L,
MTHFR, MTHFS, MTHFSD, MTIF2, MTIF3, MTLN, MTM1, MTMR10, MTMR12, MTMR14, MTMR2, MTMR3, MTMR4, MTMR6, MTMR8, MTMR9, MTNAP1, MTO1, MTOR, MTPAP, MTPN, MTR, MTRES1, MTREX, MTRF1,
MTRF1L, MTRFR, MTRR, MTSS1, MTSS2, MTTP, MTURN, MTUS1, MTX2, MUC1, MUC12, MUC6, MUCL3, MUL1, MUS81, MUTYH, MVB12A, MVB12B, MVD, MVK, MVP, MX1, MXD1, MXD3, MXD4,
MXI1, MXRA7, MXRA8, MYADM, MYADML2, MYB, MYBBP1A, MYBL1, MYBL2, MYBPC1, MYBPC2, MYBPHL, MYC, MYCBP, MYCBP2, MYCBPAP, MYDGF, MYEF2, MYEOV, MYG1, MYH10, MYH9, MYL11, MYL12A, MYL12B,
MYL4, MYL5, MYL6, MYL6B, MYL9, MYLIP, MYNN, MYO10, MYO15A, MYO15B, MYO16, MYO18A, MYO18B, MYO19, MYO1B, MYO1C, MYO1D, MYO1E, MYO1F, MYO1G, MYO3A, MYO6, MYO7A, MYO9A, MYO9B,
MYOCOS, MYORG, MYOZ3, MYRF, MYRIP, MYSM1, MYT1L, MZB1, MZF1, MZT1, MZT2A, MZT2B, N4BP1, N4BP2, N4BP2L1, N4BP2L2, N4BP3, NAA15, NAA16, NAA20, NAA25, NAA30, NAA35, NAA38, NAA40,
NAA50, NAA60, NAA80, NAAA, NAALADL2, NAB1, NAB2, NABP1, NABP2, NACA, NACA2, NACAD, NACC1, NADK, NADK2, NADSYN1, NAE1, NAF1, NAGA, NAGK, NAGLU, NAGPA, NAIF1, NAMPT, NANOS3,
NANP, NANS, NAP1L1, NAP1L3, NAP1L4, NAP1L5, NAPA, NAPB, NAPEPLD, NAPG, NAPRT, NAPSA, NARF, NARS1, NARS2, NASP, NAT1, NAT10, NAT14, NAT2, NAT8, NAT9, NATD1, NAV2, NAXD,
NAXE, NBAS, NBEAL1, NBEAL2, NBL1, NBN, NBPF1, NBPF11, NBPF12, NBPF20, NCALD, NCAPD2, NCAPD3, NCAPG, NCAPG2, NCAPH, NCAPH2, NCBP1, NCBP2, NCBP2AS2, NCBP3, NCDN, NCEH1, NCK1, NCKAP5L,
NCLN, NCOA2, NCOA3, NCOA4, NCOA5, NCOA6, NCOA7, NCOR1, NCOR2, NCR1, NCR3, NCR3LG1, NCS1, NCSTN, NDC1, NDC80, NDE1, NDFIP1, NDFIP2, NDOR1, NDRG1, NDRG3, NDST1, NDST2, NDST3,
NDUFA10, NDUFA11, NDUFA12, NDUFA13, NDUFA2, NDUFA3, NDUFA5, NDUFA6, NDUFA7, NDUFA9, NDUFAB1, NDUFAF1, NDUFAF3, NDUFAF4, NDUFAF5, NDUFAF6, NDUFAF7, NDUFAF8, NDUFB1, NDUFB10, NDUFB2, NDUFB3, NDUFB4, NDUFB5, NDUFB6,
NDUFB7, NDUFB8, NDUFB9, NDUFC1, NDUFC2, NDUFC2-KCTD14, NDUFS1, NDUFS2, NDUFS3, NDUFS4, NDUFS5, NDUFS6, NDUFS7, NDUFS8, NDUFV1, NDUFV2, NDUFV3, NECAB2, NECAB3, NECAP1, NECAP2, NECTIN2, NECTIN3, NEDD4, NEDD4L,
NEDD8, NEDD8-MDP1, NEDD9, NEIL1, NEIL3, NEK1, NEK10, NEK11, NEK2, NEK3, NEK4, NEK6, NEK7, NEK8, NEK9, NELFA, NELFB, NELFCD, NELFE, NEMF, NEMP1, NEMP2, NEO1, NES, NET1,
NETO2, NEU1, NEU2, NEU3, NEU4, NEURL1, NEURL2, NEURL4, NF1, NF2, NFAT5, NFATC1, NFATC2IP, NFATC3, NFE2L1, NFE2L2, NFE2L3, NFIA, NFIC, NFIL3, NFIX, NFKB1, NFKB2, NFKBIA, NFKBIB,
NFKBID, NFKBIL1, NFKBIZ, NFS1, NFX1, NFXL1, NFYA, NFYB, NFYC, NGB, NGDN, NGEF, NGFR, NGLY1, NGRN, NHEJ1, NHERF1, NHERF2, NHLRC1, NHLRC2, NHLRC3, NHP2, NHSL1, NHSL3, NIBAN1,
NIBAN2, NIBAN3, NICN1, NID1, NIF3L1, NIFK, NIM1K, NIN, NINJ1, NINJ2, NIP7, NIPA1, NIPA2, NIPAL1, NIPAL2, NIPAL3, NIPBL, NIPSNAP2, NIPSNAP3B, NISCH, NIT2, NKAIN1, NKAIN2, NKAIN4, NKAP,
NKAPD1, NKAPL, NKIRAS1, NKIRAS2, NKRF, NKTR, NKX1-2, NKX2-6, NKX6-3, NLE1, NLGN2, NLGN3, NLK, NLRC3, NLRC5, NLRP1, NLRP12, NLRP6, NLRX1, NMB, NMD3, NME1, NME2, NME3, NME5,
NME6, NME7, NMNAT1, NMRAL1, NMRK2, NMT1, NNAT, NNMT, NOA1, NOAZFP, NOB1, NOC2L, NOC3L, NOC4L, NOCT, NOD1, NOD2, NOL10, NOL11, NOL12, NOL3, NOL4, NOL4L, NOL6, NOL7,
NOL8, NOL9, NOLC1, NOM1, NOMO1, NONO, NOP10, NOP14, NOP16, NOP2, NOP53, NOP56, NOP58, NOP9, NOPCHAP1, NOS2, NOS3, NOSIP, NOSTRIN, NOTCH1, NOTCH3, NOTCH4, NOTUM, NOXA1, NOXO1,
NPAS2, NPAS3, NPAT, NPB, NPC1, NPDC1, NPEPL1, NPEPPS, NPHP1, NPHP3, NPHP4, NPIPB2, NPL, NPLOC4, NPM1, NPM2, NPM3, NPPB, NPR3, NPRL2, NPRL3, NPTN, NPTX2, NPW, NPY1R,
NQO1, NR0B2, NR1D1, NR1D2, NR1H2, NR1H3, NR1H4, NR1I2, NR1I3, NR2C1, NR2C2, NR2C2AP, NR2E1, NR2F1, NR2F2, NR2F6, NR3C1, NR4A1, NR4A2, NR4A3, NR5A2, NR6A1, NRARP, NRAS, NRBF2,
NRBP1, NRBP2, NRCAM, NRDC, NRDE2, NREP, NRF1, NRG1, NRG2, NRGN, NRL, NRM, NRN1, NRP1, NRP2, NRSN2, NRTN, NRXN2, NRXN3, NSA2, NSD1, NSD2, NSD3, NSDHL, NSFL1C,
NSG1, NSL1, NSMAF, NSMCE1, NSMCE2, NSMCE3, NSMCE4A, NSMF, NSRP1, NSUN2, NSUN3, NSUN4, NSUN5, NSUN6, NSUN7, NT5C, NT5C2, NT5C3A, NT5DC2, NT5M, NTAN1, NTAQ1, NTF3, NTHL1, NTMT1,
NTN1, NTRK1, NTSR1, NUAK2, NUB1, NUBP1, NUBP2, NUBPL, NUCB1, NUCB2, NUCKS1, NUCLEOLIN, NUDC, NUDCD1, NUDCD2, NUDCD3, NUDT1, NUDT13, NUDT14, NUDT15, NUDT16, NUDT16L1, NUDT17, NUDT18, NUDT19,
NUDT2, NUDT22, NUDT3, NUDT4, NUDT4B, NUDT5, NUDT6, NUDT7, NUDT8, NUDT9, NUF2, NUFIP1, NUFIP2, NUMA1, NUMB, NUMBL, NUP107, NUP133, NUP153, NUP155, NUP160, NUP188, NUP205, NUP210, NUP214,
NUP35, NUP37, NUP42, NUP43, NUP50, NUP54, NUP58, NUP62, NUP62CL, NUP85, NUP88, NUP93, NUP98, NUPR1, NUS1, NUSAP1, NUTF2, NUTM1, NVL, NXF1, NXF3, NXN, NXNL2, NXPE3, NXT1,
NXT2, NYAP1, OARD1, OAS1, OAS3, OASL, OAT, OAZ1, OAZ2, OAZ3, OBI1, OBSCN, OBSCN-AS1, OBSL1, OCC1, OCEL1, OCIAD1, OCIAD2, OCLN, ODAD1, ODAD3, ODAD4, ODC1, ODF2, ODF2L,
ODF4, ODR4, OFCC1, OFD1, OGA, OGDH, OGDHL, OGFOD2, OGFOD3, OGFR, OGG1, OGT, OIP5, OLA1, OLFML2B, OLFML3, OMA1, ONECUT1, OOEP, OPA1, OPA3, OPHN1, OPLAH, OPN1LW, OPN3,
OPN4, OPTN, OR2B2, OR51B5, OR7G3, ORAI2, ORAI3, ORC2, ORC3, ORC4, ORC5, ORC6, ORMDL1, ORMDL2, ORMDL3, OS9, OSBP, OSBP2, OSBPL10, OSBPL11, OSBPL1A, OSBPL2, OSBPL3, OSBPL5, OSBPL6,
OSBPL7, OSBPL8, OSBPL9, OSCAR, OSCP1, OSER1, OSGEP, OSGEPL1, OSGIN1, OSGIN2, OSMR, OSR1, OSR2, OST4, OSTC, OSTM1, OTOP2, OTOP3, OTP, OTUB1, OTUB2, OTUD1, OTUD3, OTUD4, OTUD5,
OTUD6A, OTUD6B, OTUD7B, OTULIN, OTULINL, OTX1, OVCA2, OVGP1, OXA1L, OXLD1, OXNAD1, OXR1, OXSM, OXSR1, OXTR, P2RX1, P2RX4, P2RX5, P2RX6, P2RX7, P2RY11, P2RY8, P3H1, P3H3, P3H4,
P4HA1, P4HA2, P4HB, P4HTM, PA2G4, PAAF1, PAAT, PABIR1, PABIR2, PABIR3, PABPC1, PABPC1L, PABPC4, PABPN1, PACC1, PACRGL, PACS1, PACS2, PACSIN1, PACSIN2, PACSIN3, PADI4, PAF1, PAFAH1B1, PAFAH1B2,
PAFAH2, PAGR1, PAH, PAICS, PAIP1, PAIP2, PAK1, PAK1IP1, PAK6, PALB2, PALD1, PALLD, PALM, PALM2AKAP2, PALM3, PALMD, PALS1, PAM, PAM16, PAMR1, PAN2, PAN3, PANK1, PANK2, PANK3,
PANX1, PANX2, PAOX, PAPLN, PAPOLA, PAPPA, PAPSS1, PAQR3, PAQR4, PAQR6, PAQR9, PARD3, PARD6A, PARD6B, PARG, PARK7, PARL, PARN, PARP1, PARP10, PARP11, PARP12, PARP14, PARP16, PARP2,
PARP4, PARP6, PARP8, PARP9, PARPBP, PARS2, PARVA, PARVB, PASK, PATJ, PATL1, PATL2, PATZ1, PAX6, PAX9, PAXBP1, PAXIP1, PAXX, PBK, PBRM1, PBX1, PBX2, PBX3, PBX4, PC,
PCBD1, PCBD2, PCBP1, PCBP2, PCBP3, PCBP4, PCCA, PCCB, PCDH10, PCDH8, PCDH9, PCDHA11, PCDHA3, PCDHAC1, PCDHB2, PCDHGB4, PCDHGB5, PCED1A, PCED1B, PCF11, PCGF1, PCGF2, PCGF3, PCGF6, PCID2,
PCIF1, PCK1, PCK2, PCLAF, PCM1, PCMT1, PCMTD1, PCMTD2, PCNA, PCNP, PCNT, PCNX3, PCNX4, PCOLCE, PCOLCE2, PCSK1, PCSK1N, PCSK4, PCSK5, PCSK6, PCSK7, PCSK9, PCTP, PCYOX1L, PCYT1A,
PCYT2, PDAP1, PDCD1, PDCD10, PDCD11, PDCD1LG2, PDCD2, PDCD2L, PDCD4, PDCD5, PDCD6, PDCD6IP, PDCD7, PDCL, PDCL2, PDCL3, PDE10A, PDE11A, PDE12, PDE1B, PDE4A, PDE4C, PDE4DIP, PDE6B, PDE6D,
PDE6G, PDE7A, PDE7B, PDE8A, PDE9A, PDF, PDGFA, PDGFB, PDGFRB, PDHA1, PDHB, PDHX, PDIA2, PDIA3, PDIA4, PDIA5, PDIK1L, PDK1, PDK2, PDK4, PDLIM1, PDLIM2, PDLIM4, PDLIM5, PDLIM7,
PDP2, PDPR, PDRG1, PDS5A, PDS5B, PDSS1, PDSS2, PDXDC1, PDXK, PDXP, PDZD7, PDZD8, PDZD9, PDZK1, PDZK1IP1, PEA15, PEAK1, PEBP1, PECAM1, PECR, PEDS1, PEDS1-UBE2V1, PEF1, PEG10, PELI1,
PELI3, PELO, PELP1, PEMT, PENK, PEPD, PER1, PER2, PER3, PERP, PES1, PET100, PET117, PEX1, PEX10, PEX11A, PEX11B, PEX12, PEX13, PEX14, PEX16, PEX19, PEX2, PEX26, PEX3,
PEX39, PEX6, PFAS, PFDN4, PFDN5, PFDN6, PFKFB1, PFKFB2, PFKFB3, PFKFB4, PFKL, PFKM, PFN1, PFN2, PFN3, PFN4, PGAM1, PGAM2, PGAM4, PGAM5, PGAP2, PGAP3, PGAP4, PGAP6, PGBD1,
PGBD2, PGBD3, PGBD4, PGBD5, PGD, PGF, PGGT1B, PGK1, PGK2, PGLYRP4, PGM1, PGM2, PGM3, PGP, PGPEP1, PGRMC2, PGS1, PHACTR4, PHAF1, PHAX, PHB1, PHB2, PHC2, PHC3, PHF1,
PHF10, PHF11, PHF12, PHF13, PHF14, PHF19, PHF20, PHF20L1, PHF21A, PHF23, PHF24, PHF3, PHF5A, PHF7, PHF8, PHGDH, PHIP, PHKA2, PHKB, PHKG2, PHLDA1, PHLDA2, PHLDB1, PHLPP1, PHOSPHO1,
PHOSPHO2, PHOX2A, PHPT1, PHRF1, PHTF1, PHTF2, PHYH, PHYHD1, PHYHIP, PHYKPL, PI16, PI4KA, PI4KB, PIANP, PIAS3, PIAS4, PIBF1, PICALM, PICK1, PIDD1, PIERCE1, PIERCE2, PIEZO1, PIEZO2, PIF1,
PIGA, PIGB, PIGBOS1, PIGC, PIGF, PIGG, PIGH, PIGK, PIGL, PIGM, PIGN, PIGO, PIGP, PIGQ, PIGS, PIGT, PIGU, PIGV, PIGW, PIGX, PIGY, PIGZ, PIH1D1, PIH1D2, PIK3AP1,
PIK3C2A, PIK3C2B, PIK3C3, PIK3CA, PIK3CB, PIK3CD, PIK3R1, PIK3R2, PIK3R3, PIK3R4, PIKFYVE, PILRA, PIM1, PIM3, PIMREG, PIN1, PIN4, PINK1, PINLYP, PINX1, PIP4K2A, PIP4K2B, PIP4P1, PIP5K1A, PIP5K1B,
PIP5K1C, PIP5KL1, PIPOX, PISD, PITHD1, PITPNA, PITPNB, PITPNC1, PITPNM1, PITRM1, PITX1, PITX2, PITX3, PIWIL1, PIWIL3, PIWIL4, PJA1, PJA2, PJVK, PKD1, PKD2L2, PKDREJ, PKHD1L1, PKIA, PKIB,
PKIG, PKM, PKMYT1, PKN1, PKN2, PKN3, PKNOX1, PKP3, PKP4, PLA2G12A, PLA2G15, PLA2G2A, PLA2G2E, PLA2G4B, PLA2G4C, PLA2G6, PLAA, PLAAT3, PLAAT5, PLAC8, PLAC9, PLAG1, PLAGL1, PLAGL2, PLAT,
PLAU, PLAUR, PLCB3, PLCB4, PLCD1, PLCD3, PLCG1, PLCG2, PLCH1, PLCL1, PLCL2, PLCXD1, PLCZ1, PLD1, PLD2, PLD3, PLD6, PLEC, PLEK, PLEK2, PLEKHA1, PLEKHA2, PLEKHA3, PLEKHA4, PLEKHA7,
PLEKHA8, PLEKHB1, PLEKHB2, PLEKHF2, PLEKHG1, PLEKHG2, PLEKHG4, PLEKHG5, PLEKHG6, PLEKHH1, PLEKHH3, PLEKHJ1, PLEKHM1, PLEKHM3, PLG, PLGRKT, PLIN2, PLIN3, PLK1, PLK2, PLK3, PLK4, PLK5, PLOD1, PLOD2,
PLOD3, PLP2, PLPBP, PLPP1, PLPP2, PLPP5, PLPP6, PLPPR3, PLS1, PLSCR1, PLSCR3, PLSCR4, PLTP, PLVAP, PLXDC1, PLXNA1, PLXNA3, PLXNB1, PLXNB2, PLXNB3, PLXNC1, PLXND1, PM20D2, PMAIP1, PMEL,
PMF1, PMM1, PMM2, PMPCA, PMPCB, PMS1, PMS2, PMVK, PNCK, PNISR, PNKD, PNKP, PNMA1, PNMA5, PNN, PNO1, PNP, PNPLA2, PNPLA4, PNPLA6, PNPLA8, PNPO, PNPT1, PNRC1, PNRC2,
POC1A, POC1B, POC1B-GALNT4, POC5, PODN, PODNL1, PODXL, POFUT1, POFUT2, POFUT3, POFUT4, POGK, POGLUT1, POGLUT2, POGLUT3, POGZ, POLA1, POLA2, POLB, POLD1, POLD3, POLD4, POLDIP2, POLDIP3, POLE,
POLE2, POLE3, POLE4, POLG, POLG2, POLH, POLI, POLK, POLL, POLM, POLN, POLQ, POLR1A, POLR1B, POLR1C, POLR1D, POLR1E, POLR1F, POLR1G, POLR1H, POLR2A, POLR2B, POLR2C, POLR2D, POLR2E,
POLR2F, POLR2G, POLR2H, POLR2I, POLR2J, POLR2J2, POLR2J3, POLR2K, POLR2L, POLR2M, POLR3A, POLR3B, POLR3C, POLR3D, POLR3E, POLR3F, POLR3G, POLR3GL, POLR3H, POLR3K, POLRMT, POM121, POM121C, POM121L2, POMGNT1,
POMK, POMP, POMT1, POMT2, PON1, PON2, PON3, POP1, POP4, POP5, POP7, POPDC1, POPDC2, POR, POT1, POTEE, POTEF, POTEH, POU2AF1, POU2F1, POU2F2, POU3F1, POU4F1, POU5F1, PPA1,
PPA2, PPAN, PPARA, PPARD, PPARGC1A, PPAT, PPCDC, PPCS, PPDPFL, PPEF1, PPFIA1, PPFIA3, PPFIA4, PPFIBP1, PPFIBP2, PPHLN1, PPIA, PPIB, PPID, PPIE, PPIF, PPIG, PPIH, PPIL1, PPIL2,
PPIL3, PPIL4, PPIP5K2, PPL, PPM1A, PPM1B, PPM1D, PPM1F, PPM1G, PPM1H, PPM1K, PPM1L, PPM1M, PPM1N, PPME1, PPOX, PPP1CA, PPP1CB, PPP1CC, PPP1R10, PPP1R11, PPP1R12A, PPP1R12B, PPP1R12C, PPP1R13B,
PPP1R13L, PPP1R14A, PPP1R14B, PPP1R15A, PPP1R15B, PPP1R16A, PPP1R16B, PPP1R18, PPP1R1B, PPP1R2, PPP1R21, PPP1R26, PPP1R2C, PPP1R35, PPP1R37, PPP1R3C, PPP1R3E, PPP1R3G, PPP1R42, PPP1R7, PPP1R8, PPP1R9B, PPP2CA, PPP2CB, PPP2R1A,
PPP2R1B, PPP2R2A, PPP2R3A, PPP2R3B, PPP2R3C, PPP2R5A, PPP2R5B, PPP2R5C, PPP2R5D, PPP2R5E, PPP3CA, PPP3CB, PPP3CC, PPP3R1, PPP4C, PPP4R1, PPP4R2, PPP4R3A, PPP4R3B, PPP4R4, PPP5C, PPP5D1P, PPP6C, PPP6R1, PPP6R2,
PPP6R3, PPRC1, PPT1, PPT2, PPWD1, PRAC2, PRADC1, PRAF2, PRAME, PRAP1, PRC1, PRCC, PRCD, PRCP, PRDM11, PRDM13, PRDM15, PRDM2, PRDM4, PRDM8, PRDX1, PRDX2, PRDX3, PRDX4, PRDX5,
PREB, PRELID2, PRELID3A, PREPL, PREX1, PRF1, PRH1, PRICKLE4, PRIM1, PRIM2, PRKAA1, PRKAB1, PRKAB2, PRKACA, PRKACB, PRKAG1, PRKAR1A, PRKAR1B, PRKCB, PRKCD, PRKCE, PRKCH, PRKCI, PRKCSH, PRKCZ,
PRKD1, PRKD2, PRKD3, PRKDC, PRKRA, PRKRIP1, PRLHR, PRLR, PRMT1, PRMT2, PRMT2IP, PRMT3, PRMT5, PRMT6, PRMT7, PRMT9, PRNP, PROC, PROCA1, PROCR, PRODH2, PROKR1, PROM1, PRORP, PROSER1,
PROSER3, PRP4K, PRPF18, PRPF19, PRPF3, PRPF31, PRPF38B, PRPF39, PRPF4, PRPF40A, PRPF40B, PRPF6, PRPF8, PRPH, PRPS1, PRPSAP1, PRPSAP2, PRR11, PRR12, PRR13, PRR14, PRR14L, PRR19, PRR23A, PRR23B,
PRR23C, PRR29, PRR3, PRR35, PRR36, PRR4, PRR5, PRR5L, PRR7, PRRC1, PRRC2A, PRRC2B, PRRC2C, PRRG2, PRRT1, PRRT1B, PRRT2, PRRT4, PRSS22, PRSS23, PRSS27, PRSS36, PRSS50, PRSS56, PRSS8,
PRTG, PRTN3, PRX, PRXL2B, PSAP, PSAT1, PSCA, PSD, PSD3, PSD4, PSEN1, PSENEN, PSIP1, PSKH1, PSMA1, PSMA2, PSMA3, PSMA4, PSMA5, PSMA6, PSMA8, PSMB1, PSMB10, PSMB2, PSMB3,
PSMB4, PSMB5, PSMB6, PSMB7, PSMB8, PSMB9, PSMC1, PSMC2, PSMC3, PSMC3IP, PSMC4, PSMC5, PSMC6, PSMD1, PSMD10, PSMD11, PSMD12, PSMD13, PSMD14, PSMD2, PSMD3, PSMD4, PSMD5, PSMD6, PSMD7,
PSMD8, PSMD9, PSME1, PSME3, PSME3IP1, PSMF1, PSMG1, PSMG2, PSMG3, PSMG4, PSORS1C1, PSPC1, PSPH, PSRC1, PSTK, PSTPIP1, PTAFR, PTAR1, PTBP1, PTBP2, PTBP3, PTCD1, PTCD2, PTCD3, PTCH1,
PTCH2, PTDSS1, PTDSS2, PTEN, PTGER1, PTGER4, PTGES2, PTGES3, PTGFRN, PTGIR, PTGR1, PTGR2, PTGS2, PTHLH, PTK2, PTK2B, PTK6, PTK7, PTMA, PTMS, PTOV1, PTP4A1, PTP4A2, PTPA, PTPDC1,
PTPMT1, PTPN1, PTPN11, PTPN12, PTPN13, PTPN14, PTPN18, PTPN21, PTPN22, PTPN23, PTPN4, PTPN6, PTPN7, PTPN9, PTPRA, PTPRCAP, PTPRE, PTPRF, PTPRG, PTPRH, PTPRK, PTPRN, PTPRO, PTPRR, PTPRS,
PTPRU, PTRH1, PTRH2, PTRHD1, PTS, PTTG1, PTTG1IP, PTX3, PTX4, PUF60, PUM1, PUM2, PUM3, PURA, PURB, PURG, PUS1, PUS10, PUS3, PUS7, PUS7L, PUSL1, PVR, PVRIG, PWP1,
PWWP2A, PWWP3A, PXDN, PXK, PXMP2, PXMP4, PXN, PXT1, PXYLP1, PYCR1, PYCR2, PYCR3, PYDC1, PYGL, PYGM, PYGO2, PYM1, PYROXD1, PYROXD2, PYURF, QARS1, QKI, QNG1, QPCTL, QRICH1,
QRICH2, QSER1, QSOX1, QTGAL, QTRT1, QTRT2, R3HCC1, R3HCC1L, R3HDM1, R3HDM2, RAB10, RAB11A, RAB11B, RAB11FIP1, RAB11FIP2, RAB11FIP3, RAB11FIP4, RAB12, RAB14, RAB18, RAB19, RAB1A, RAB1B, RAB21, RAB23,
RAB26, RAB27A, RAB29, RAB2A, RAB2B, RAB30, RAB31, RAB32, RAB33A, RAB33B, RAB34, RAB35, RAB37, RAB39B, RAB3D, RAB3GAP1, RAB3GAP2, RAB3IL1, RAB40B, RAB40C, RAB41, RAB43, RAB4A, RAB4B, RAB5A,
RAB5B, RAB5C, RAB5IF, RAB6A, RAB6D, RAB7A, RAB8A, RAB8B, RABAC1, RABEP1, RABEPK, RABGAP1, RABGAP1L, RABGEF1, RABGGTA, RABGGTB, RABIF, RABL2A, RABL2B, RABL6, RAC1, RAC3, RACGAP1, RACK1, RAD1,
RAD17, RAD18, RAD21, RAD23A, RAD23B, RAD50, RAD51, RAD51AP1, RAD51B, RAD51C, RAD51D, RAD52, RAD54B, RAD54L, RAD9A, RAD9B, RADIL, RAE1, RAF1, RAG1, RAI1, RAI14, RALA, RALBP1, RALGAPA1,
RALGAPA2, RALGAPB, RALGDS, RALY, RAMAC, RAMP2, RAN, RANBP1, RANBP10, RANBP2, RANBP3, RANBP3L, RANBP6, RANBP9, RANGAP1, RANGRF, RAP1A, RAP1GAP, RAP1GDS1, RAP2A, RAP2B, RAP2C, RAPGEF1, RAPGEF2, RAPGEF3,
RAPGEF4, RAPGEF5, RAPGEF6, RAPGEFL1, RAPH1, RAPSN, RARA, RARB, RARG, RARRES1, RARRES2, RARS1, RARS2, RASA1, RASA2, RASAL1, RASAL2, RASAL3, RASGEF1C, RASGRF1, RASGRF2, RASGRP1, RASGRP2, RASGRP3, RASGRP4,
RASL10A, RASL11A, RASSF1, RASSF4, RASSF5, RASSF7, RASSF8, RAVER1, RAVER2, RB1, RB1CC1, RBAK, RBAK-RBAKDN, RBBP4, RBBP5, RBBP6, RBBP7, RBBP8, RBBP9, RBCK1, RBFA, RBFOX2, RBFOX3, RBIS, RBKS,
RBL1, RBL2, RBM10, RBM12, RBM12B, RBM14, RBM15, RBM15B, RBM17, RBM18, RBM19, RBM20, RBM22, RBM23, RBM25, RBM26, RBM27, RBM28, RBM3, RBM33, RBM34, RBM38, RBM39, RBM4, RBM41,
RBM42, RBM43, RBM44, RBM45, RBM46, RBM47, RBM48, RBM4B, RBM5, RBM6, RBM7, RBM8A, RBMS1, RBMX, RBMX2, RBMXL1, RBMXL2, RBMXL3, RBPJ, RBPJL, RBPMS, RBSN, RBX1, RC3H1, RC3H2,
RCAN1, RCBTB1, RCBTB2, RCC1, RCC1L, RCC2, RCCD1, RCE1, RCHY1, RCL1, RCN1, RCOR1, RCOR2, RCOR3, RCSD1, RD3, RDH10, RDH11, RDH12, RDH13, RDH14, RDX, REC8, RECQL, RECQL4,
RECQL5, REEP3, REEP4, REEP6, REL, RELA, RELB, RELCH, RELL1, RELT, REM1, RENBP, REPIN1, REPS1, RER1, RERE, RERG, RESF1, RETREG2, RETREG3, RETSAT, REV1, REV3L, REX1BD, REXO1,
REXO2, REXO4, REXO5, RFC1, RFC2, RFC3, RFC4, RFC5, RFESD, RFFL, RFK, RFNG, RFPL3S, RFT1, RFTN1, RFWD3, RFX1, RFX2, RFX3, RFX4, RFX5, RFXANK, RGCC, RGL1, RGL2,
RGL3, RGMB, RGN, RGPD8, RGS1, RGS10, RGS11, RGS12, RGS14, RGS16, RGS2, RGS20, RGS3, RGS5, RGS6, RGS9, RHBDD1, RHBDD2, RHBDD3, RHBDF1, RHBDF2, RHBDL1, RHBDL3, RHCE, RHCG,
RHEB, RHEBL1, RHEX, RHOA, RHOB, RHOBTB1, RHOBTB2, RHOBTB3, RHOC, RHOF, RHOG, RHOH, RHOQ, RHOT1, RHOT2, RHOXF1, RHPN2, RIBC1, RIBC2, RIC1, RIC3, RIC8A, RIC8B, RICTOR, RIDA,
RIF1, RIGI, RILP, RILPL1, RILPL2, RIMBP2, RIMBP3, RIMBP3B, RIMKLB, RIMOC1, RIMS2, RIN1, RIN3, RING1, RINL, RINT1, RIOK1, RIOK2, RIOK3, RIOX1, RIOX2, RIPK1, RIPK2, RIPK4, RIPOR1,
RIPOR2, RIPOR3, RIPPLY3, RIT1, RITA1, RLF, RLIG1, RLIM, RMC1, RMDN1, RMDN2, RMDN3, RMI1, RMI2, RMND1, RMND5A, RMND5B, RMP64, RNASE10, RNASE11, RNASE4, RNASEH1, RNASEH2A, RNASEH2C, RNASEK,
RNASEK-C17orf49, RNASET2, RND1, RND2, RND3, RNF10, RNF103, RNF111, RNF113A, RNF114, RNF115, RNF121, RNF122, RNF123, RNF126, RNF13, RNF130, RNF135, RNF138, RNF139, RNF14, RNF141, RNF144A, RNF144B, RNF145,
RNF146, RNF149, RNF151, RNF157, RNF166, RNF167, RNF168, RNF169, RNF17, RNF181, RNF182, RNF185, RNF187, RNF19A, RNF19B, RNF2, RNF20, RNF207, RNF208, RNF212, RNF213, RNF214, RNF215, RNF216, RNF220,
RNF225, RNF227, RNF24, RNF25, RNF32, RNF34, RNF38, RNF4, RNF40, RNF41, RNF43, RNF44, RNF5, RNF6, RNF7, RNF8, RNFT1, RNFT2, RNGTT, RNH1, RNMT, RNPC3, RNPEP, RNPEPL1, RNPS1,
RO60, ROBO3, ROCK1, ROCK2, ROGDI, ROM1, ROMO1, ROPN1L, ROR2, RORC, RPA1, RPA2, RPA3, RPAIN, RPAP1, RPAP2, RPAP3, RPE, RPEL1, RPF1, RPF2, RPGR, RPGRIP1, RPGRIP1L, RPH3AL,
RPIA, RPL10, RPL10A, RPL10L, RPL11, RPL12, RPL13, RPL13A, RPL14, RPL15, RPL17, RPL17-C18orf32, RPL18, RPL18A, RPL19, RPL21, RPL22, RPL22L1, RPL23, RPL23A, RPL24, RPL26, RPL26L1, RPL27, RPL27A,
RPL28, RPL29, RPL3, RPL30, RPL31, RPL32, RPL34, RPL35, RPL35A, RPL36, RPL36A, RPL36A-HNRNPH2, RPL36AL, RPL37, RPL37A, RPL38, RPL39, RPL39L, RPL3L, RPL4, RPL41, RPL5, RPL6, RPL7, RPL7A,
RPL7L1, RPL8, RPL9, RPLP0, RPLP1, RPLP2, RPN1, RPN2, RPP14, RPP21, RPP25, RPP25L, RPP30, RPP38, RPP40, RPRD1A, RPRD1B, RPRD2, RPS10, RPS10-NUDT3, RPS11, RPS12, RPS13, RPS14, RPS15,
RPS15A, RPS16, RPS17, RPS18, RPS19, RPS19BP1, RPS2, RPS20, RPS21, RPS23, RPS24, RPS25, RPS26, RPS27, RPS27A, RPS27L, RPS28, RPS29, RPS3, RPS3A, RPS4X, RPS4Y1, RPS5, RPS6, RPS6KA1,
RPS6KA4, RPS6KA5, RPS6KB1, RPS6KB2, RPS6KC1, RPS6KL1, RPS7, RPS8, RPS9, RPSA, RPTOR, RPUSD1, RPUSD2, RPUSD3, RPUSD4, RRAGA, RRAGB, RRAGC, RRAGD, RRAS, RRAS2, RRBP1, RREB1, RRM1, RRM2,
RRM2B, RRN3, RRP1, RRP12, RRP15, RRP1B, RRP36, RRP7A, RRP8, RRS1, RSAD1, RSAD2, RSBN1, RSBN1L, RSF1, RSL1D1, RSL24D1, RSPH14, RSPH3, RSPH9, RSPO3, RSPO4, RSPRY1, RSRC1, RSRC2,
RSRP1, RTBDN, RTCA, RTCB, RTEL1, RTEL1-TNFRSF6B, RTF1, RTF2, RTKN, RTKN2, RTL10, RTL6, RTL8B, RTN2, RTN4, RTN4RL2, RTP5, RTRAF, RTTN, RUBCN, RUBCNL, RUFY1, RUFY2, RUFY3, RUNDC3A,
RUNDC3B, RUNX1, RUNX1T1, RUNX2, RUNX3, RUSC1, RUSF1, RUVBL1, RUVBL2, RWDD1, RWDD2A, RWDD2B, RWDD3, RWDD4, RXRA, RXRB, RXYLT1, RYBP, RYK, S100A10, S100A11, S100A2, S100A3, S100A4, S100A5,
S100A6, S100PBP, S1PR1, S1PR2, S1PR5, SAA2, SAA2-SAA4, SAA4, SAAL1, SAC3D1, SACK1B, SACK1D, SACK1E, SACK1F, SACK1G, SACM1L, SAE1, SAFB, SAFB2, SAG, SAGE1, SALL2, SAMD10, SAMD11, SAMD14,
SAMD4A, SAMD4B, SAMD8, SAMHD1, SAMM50, SAP18, SAP25, SAP30, SAP30BP, SAR1A, SAR1B, SARAF, SARDH, SARM1, SARNP, SARS2, SART1, SART3, SASS6, SAT1, SAT2, SATB2, SAV1, SAXO1, SAXO2,
SAXO4, SAXO5, SAXO6, SAYSD1, SBDS, SBF2, SBK3, SBNO1, SBNO2, SC5D, SCAF1, SCAF11, SCAF8, SCAMP1, SCAMP2, SCAMP3, SCAMP4, SCAMP5, SCAND1, SCAND3, SCAP, SCAPER, SCARB1, SCARB2, SCARF1,
SCARF2, SCCPDH, SCD, SCFD1, SCFD2, SCG3, SCG5, SCGB2B2, SCGB3A1, SCIMP, SCIN, SCLT1, SCLY, SCMH1, SCML1, SCML2, SCML4, SCN1B, SCN5A, SCN8A, SCN9A, SCNM1, SCNN1A, SCNN1D, SCO1,
SCO2, SCOC, SCP2, SCPEP1, SCRIB, SCRN2, SCRN3, SCTR, SCUBE1, SCUBE3, SCX, SCYGR1, SCYL1, SCYL2, SCYL3, SDAD1, SDC1, SDC3, SDC4, SDCBP, SDCCAG8, SDE2, SDF2, SDF2L1, SDF4,
SDHA, SDHAF1, SDHAF2, SDHAF3, SDHB, SDHC, SDHD, SDK1, SDR39U1, SDR42E1, SEC11A, SEC11C, SEC13, SEC14L1, SEC14L2, SEC14L5, SEC16B, SEC22A, SEC22B, SEC22C, SEC23A, SEC23B, SEC23IP, SEC24A, SEC24B,
SEC24C, SEC24D, SEC31A, SEC61A1, SEC61A2, SEC61B, SEC61G, SEC62, SEC63, SECISBP2, SECISBP2L, SECTM1, SEH1L, SEL1L, SEL1L3, SELENBP1, SELENOF, SELENOH, SELENOI, SELENOK, SELENOM, SELENOO, SELENOP, SELENOT, SELENOW,
SELPLG, SEM1, SEMA3A, SEMA3B, SEMA3C, SEMA3F, SEMA4A, SEMA4B, SEMA4C, SEMA4D, SEMA5B, SEMA6A, SEMA6B, SEMA6C, SEMA7A, SENP1, SENP2, SENP3, SENP3-EIF4A1, SENP5, SENP6, SENP7, SENP8, SEPHS1, SEPHS2,
SEPSECS, SEPTIN1, SEPTIN10, SEPTIN11, SEPTIN12, SEPTIN2, SEPTIN3, SEPTIN5, SEPTIN7, SEPTIN9, SERAC1, SERBP1, SERF2, SERGEF, SERINC1, SERINC4, SERINC5, SERP1, SERPINA1, SERPINA10, SERPINA11, SERPINA3, SERPINA7, SERPINB1, SERPINB8,
SERPINB9, SERPINC1, SERPINE1, SERPINF1, SERPINF2, SERPING1, SERPINH1, SERPINI1, SERTAD1, SERTAD2, SERTAD3, SESN1, SESN2, SESN3, SET, SETD1A, SETD1B, SETD2, SETD3, SETD4, SETD5, SETD6, SETD9, SETDB1, SETDB2,
SETMAR, SETX, SEZ6L2, SF1, SF3A1, SF3A2, SF3A3, SF3B1, SF3B2, SF3B3, SF3B4, SF3B5, SF3B6, SFI1, SFMBT1, SFMBT2, SFN, SFPQ, SFR1, SFRP5, SFSWAP, SFT2D1, SFT2D2, SFT2D3, SFXN1,
SFXN2, SFXN3, SFXN5, SGCA, SGCE, SGF29, SGK1, SGK3, SGMS1, SGO1, SGO2, SGPL1, SGPP1, SGPP2, SGSH, SGSM2, SGSM3, SGTA, SH2B1, SH2B3, SH2D3A, SH2D4A, SH2D4B, SH2D5, SH2D6,
SH2D7, SH3BGR, SH3BGRL, SH3BGRL2, SH3BGRL3, SH3BP1, SH3BP2, SH3BP4, SH3BP5, SH3BP5L, SH3D19, SH3GL1, SH3GLB1, SH3KBP1, SH3PXD2A, SH3RF1, SH3RF2, SH3TC1, SH3YL1, SHANK2, SHANK3, SHARPIN, SHB, SHBG, SHC1,
SHD, SHE, SHF, SHFL, SHH, SHISA5, SHISA8, SHISA9, SHISAL2A, SHISAL2B, SHKBP1, SHLD1, SHLD2, SHLD3, SHMT2, SHOC1, SHOC2, SHOX2, SHPK, SHPRH, SHQ1, SHROOM1, SIAE, SIAH1, SIAH2,
SIDT1, SIDT2, SIGIRR, SIGLEC6, SIGLECL1, SIK2, SIK3, SIKE1, SIL1, SIM1, SIN3B, SINHCAF, SIPA1, SIPA1L1, SIPA1L3, SIRAL1, SIRAL2, SIRT1, SIRT2, SIRT3, SIRT4, SIRT5, SIRT6, SIRT7, SIVA1,
SIX2, SIX3, SIX5, SKA1, SKA3, SKAP1, SKAP2, SKI, SKIC2, SKIC3, SKIC8, SKIDA1, SKIL, SKP1, SKP2, SLAIN1, SLAIN2, SLAMF1, SLBP, SLC10A7, SLC11A1, SLC11A2, SLC12A1, SLC12A2, SLC12A4,
SLC12A5, SLC12A6, SLC12A7, SLC12A8, SLC12A9, SLC13A3, SLC13A4, SLC14A2, SLC15A4, SLC16A1, SLC16A11, SLC16A13, SLC16A14, SLC16A3, SLC16A5, SLC16A6, SLC16A7, SLC17A5, SLC17A6, SLC17A7, SLC17A9, SLC19A1, SLC19A3, SLC1A3, SLC1A5,
SLC1A6, SLC20A1, SLC20A2, SLC22A1, SLC22A17, SLC22A23, SLC22A4, SLC23A1, SLC23A2, SLC24A1, SLC25A1, SLC25A10, SLC25A11, SLC25A12, SLC25A13, SLC25A15, SLC25A16, SLC25A18, SLC25A19, SLC25A20, SLC25A23, SLC25A24, SLC25A25, SLC25A26, SLC25A28
